crabp1
Homo sapiens, Harmonizome dataset GeneRIF Biological Term Annotations

cellular retinoic acid binding protein 1. This gene encodes a specific binding protein for a vitamin A family member and is thought to play an important role in retinoic acid-mediated differentiation and proliferation processes. It is structurally similar to the cellular retinol-binding proteins, but binds only retinoic acid at specific sites within the nucleus, which may contribute to vitamin A-directed differentiation in epithelial tissue. [provided by RefSeq, Jul 2008] (NCBI Entrez Gene Database, 1381)

Set type: biological term
Association: gene-biological term associations from literature-supported statements describing functions of genes
Measurement: association by literature curation

Genes (11):
ADAMTS1, CRABP1, CRABP2, GRP, HOXA9, HOXB5, NR3C1, RBP1, RERG, SCGB3A1, TFF3
